Organism: Danio rerio
Source: Alliance of Genome Resources disease annotations
Evidence codes: IEA electronic annotation

Associated genes (32):
- ccl35.2 (chemokine (C-C motif) ligand 35, duplicate 2): implicated via orthology, IEA based on Ccl2 (Rno)
- ccl38.1 (chemokine (C-C motif) ligand 38, duplicate 1): implicated via orthology, IEA based on Ccl2 (Rno)
- ccl38.6 (chemokine (C-C motif) ligand 38, duplicate 6): implicated via orthology, IEA based on Ccl2 (Rno)
- cd209 (CD209 molecule): implicated via orthology, IEA based on CD209 (Hsa)
- chia.1 (chitinase, acidic.1): implicated via orthology, IEA based on Chit1 (Rno)
- chia.2 (chitinase, acidic.2): marker via orthology, IEA based on Chia (Rno) | implicated via orthology, IEA based on Chit1 (Rno)
- chia.3 (chitinase, acidic.3): implicated via orthology, IEA based on Chit1 (Rno) | marker via orthology, IEA based on Chia (Rno)
- chia.4 (chitinase, acidic.4): marker via orthology, IEA based on Chia (Rno) | implicated via orthology, IEA based on Chit1 (Rno)
- chia.5 (chitinase, acidic.5): implicated via orthology, IEA based on Chit1 (Rno) | marker via orthology, IEA based on Chia (Rno)
- cxcl8a (C-X-C motif chemokine ligand 8a): marker via orthology, IEA based on CXCL8 (Hsa)
- cxcl8b.1 (C-X-C motif chemokine ligand 8b, tandem duplicate 1): marker via orthology, IEA based on CXCL8 (Hsa)
- cxcl8b.3 (C-X-C motif chemokine ligand 8b, tandem duplicate 3): marker via orthology, IEA based on CXCL8 (Hsa)
- cxcr3.1 (C-X-C motif chemokine receptor 3, tandem duplicate 1): marker via orthology, IEA based on CXCR3 (Hsa)
- cxcr3.2 (C-X-C motif chemokine receptor 3, tandem duplicate 2): marker via orthology, IEA based on CXCR3 (Hsa)
- cxcr3.3 (chemokine (C-X-C motif) receptor 3, tandem duplicate 3): marker via orthology, IEA based on CXCR3 (Hsa)
- cyp2y3 (cytochrome P450, family 2, subfamily Y, polypeptide 3): implicated via orthology, IEA based on CYP2C19 (Hsa)
- dennd1b (DENN domain containing 1B): implicated via orthology, IEA based on DENND1B (Hsa)
- fgf2 (fibroblast growth factor 2): implicated via orthology, IEA based on FGF2 (Hsa)
- hbl1 (hexose-binding lectin 1): implicated via orthology, IEA based on MBL2 (Hsa)
- hbl2 (hexose-binding lectin 2): implicated via orthology, IEA based on MBL2 (Hsa)
- hbl4 (hexose-binding lectin 4): implicated via orthology, IEA based on MBL2 (Hsa)
- il1b (interleukin 1, beta): implicated via orthology, IEA based on IL1B (Hsa)
- itih3b.1 (inter-alpha-trypsin inhibitor heavy chain 3b, tandem duplicate 1): marker via orthology, IEA based on Itih4 (Rno)
- mbl2 (mannose binding lectin 2): implicated via orthology, IEA based on MBL2 (Hsa)
- plat (plasminogen activator, tissue): implicated via orthology, IEA based on PLAT (Hsa)
- ptx3a (pentraxin 3, long a): marker via orthology, IEA based on PTX3 (Hsa) | implicated via orthology, IEA based on PTX3 (Hsa)
- ptx3b (pentraxin 3, long b): implicated via orthology, IEA based on PTX3 (Hsa) | marker via orthology, IEA based on PTX3 (Hsa)
- si:zfos-411a11.2 (si:zfos-411a11.2): implicated via orthology, IEA based on CYP2C19 (Hsa)
- tlr4ba (toll-like receptor 4b, duplicate a): implicated via orthology, IEA based on TLR4 (Hsa)
- vegfaa (vascular endothelial growth factor Aa): implicated via orthology, IEA based on VEGFA (Hsa)
- vegfab (vascular endothelial growth factor Ab): implicated via orthology, IEA based on VEGFA (Hsa)
- zgc:174904 (zgc:174904): implicated via orthology, IEA based on CD209 (Hsa)

Further genes annotated to more specific terms (9):
- tlr9 (toll-like receptor 9)
- mhc2d8.45b1 (major histocompatibility complex class II d8.45b1)
- ighd (immunoglobulin heavy constant delta)
- tnfrsf1a (tumor necrosis factor receptor superfamily, member 1a)
- mhc2dbb (major histocompatibility complex class II DBB gene)
- mhc2dgb (major histocompatibility complex class II DGB gene)
- mhc2dab (major histocompatibility complex class II DAB gene)
- cftr (CF transmembrane conductance regulator)
- mhc2dcb (major histocompatibility complex class II DCB gene)

Disease: invasive aspergillosis
An aspergillosis that is a serious fungal infection of the lung with pneumonia caused by Aspergillus, which spreads to other parts of the body through bloodstream in patients with acute leukemia and recipients of tissue transplants. Clinical symptoms include pulmonary nodules and hemorrhage.
Identifier: DOID:0050073
Synonyms: Allergic Bronchopulmonary Mycoses; Allergic Bronchopulmonary Mycosis; Aspergilloses, Lung; Bronchopulmonary Aspergillose; Bronchopulmonary Aspergilloses; Bronchopulmonary Aspergillosis
Parent terms: is a aspergillosis; is a Invasive Fungal Infections
Child terms with annotated genes: pulmonary aspergilloma (2); allergic bronchopulmonary aspergillosis (13)
